Organism: Homo sapiens
Source: Harmonizome dataset GO Biological Process Annotations 2023
Set type: biological process
Association: gene-biological process associations from curated gene annotations
Measurement: association by literature curation

Genes (7):
AQP5 CAB39 MYLK SLC12A5 SLC4A11 STK39 TRPV4

Gene set: hypotonic response
Any process that results in a change in state or activity of a cell or an organism (in terms of movement, secretion, enzyme production, gene expression, etc.) as a result of detection of, or exposure to, a hypotonic environment, i.e. an environment with a lower concentration of solutes than the organism or cell. (Gene Ontology, GO_0006971)
Link: http://amigo.geneontology.org/amigo/term/GO_0006971
